KRTAP4-5 (Homo sapiens): relations recorded in curated interaction databases

KRTAP4-5 interacts with AXIN2 (IntAct/BioGRID) [PMID 32296183]; BAG4 (IntAct/BioGRID) [PMID 32296183]; CRCT1 (IntAct/BioGRID) [PMID 32296183]; CREB5 (IntAct/BioGRID) [PMID 32296183]; CYSRT1 (IntAct/BioGRID) [PMID 32296183]; FAM76B (IntAct/BioGRID) [PMID 32296183]; FBXO34 (IntAct/BioGRID) [PMID 32296183]; GATA1 (IntAct/BioGRID) [PMID 32296183]; GLRX3 (IntAct/BioGRID) [PMID 32296183]; HOXA1 (IntAct/BioGRID) [PMID 32296183]; KPRP (IntAct/BioGRID) [PMID 32296183]; KRTAP1-1 (IntAct/BioGRID) [PMID 32296183]; KRTAP1-3 (IntAct/BioGRID) [PMID 32296183]; KRTAP10-6 (IntAct/BioGRID) [PMID 32296183]; KRTAP10-7 (IntAct/BioGRID) [PMID 32296183]; KRTAP10-8 (IntAct/BioGRID) [PMID 32296183]; KRTAP12-1 (IntAct/BioGRID) [PMID 32296183]; KRTAP13-2 (IntAct/BioGRID) [PMID 32296183]; KRTAP4-2 (IntAct/BioGRID) [PMID 32296183]; KRTAP4-4 (IntAct/BioGRID) [PMID 32296183]; KRTAP5-2 (IntAct/BioGRID) [PMID 32296183]; KRTAP5-9 (IntAct/BioGRID) [PMID 32296183]; KRTAP6-1 (IntAct/BioGRID) [PMID 32296183]; KRTAP9-3 (IntAct/BioGRID) [PMID 32296183]; LCE1A (IntAct/BioGRID) [PMID 32296183].
KRTAP4-5 interacts with LCE1B (IntAct/BioGRID) [PMID 32296183]; LCE1C (IntAct/BioGRID) [PMID 32296183]; LCE1D (IntAct/BioGRID) [PMID 32296183]; LCE1E (IntAct/BioGRID) [PMID 32296183]; LCE1F (IntAct/BioGRID) [PMID 32296183]; LCE2A (IntAct/BioGRID) [PMID 32296183]; LCE2B (IntAct/BioGRID) [PMID 32296183]; LCE2C (IntAct/BioGRID) [PMID 32296183]; LCE3A (IntAct/BioGRID) [PMID 32296183]; LCE3B (IntAct/BioGRID) [PMID 32296183]; LCE3C (IntAct/BioGRID) [PMID 32296183]; LCE3D (IntAct/BioGRID) [PMID 32296183]; LCE3E (IntAct/BioGRID) [PMID 32296183]; LCE4A (IntAct/BioGRID) [PMID 32296183]; LCE5A (IntAct/BioGRID) [PMID 32296183]; LELP1 (IntAct/BioGRID) [PMID 32296183]; MEOX2 (BioGRID) [PMID 32296183]; NBPF19 (BioGRID) [PMID 32296183]; NOTCH2NLA (BioGRID) [PMID 32296183]; NOTCH2NLC (IntAct) [PMID 32296183]; NUFIP2 (IntAct/BioGRID) [PMID 32296183]; OTX1 (IntAct/BioGRID) [PMID 32296183]; PEAR1 (IntAct/BioGRID) [PMID 32296183]; POTEB3 (IntAct/BioGRID) [PMID 32296183]; POU4F2 (IntAct/BioGRID) [PMID 32296183].
KRTAP4-5 interacts with PRKAB2 (IntAct/BioGRID) [PMID 32296183]; RORB (IntAct/BioGRID) [PMID 32296183]; SH3GLB2 (IntAct/BioGRID) [PMID 32296183]; SHFL (IntAct/BioGRID) [PMID 32296183]; SLC4A7 (IntAct/BioGRID) [PMID 32296183]; SMCP (IntAct/BioGRID) [PMID 32296183]; TRIM42 (IntAct/BioGRID) [PMID 32296183]; TSPAN4 (IntAct/BioGRID) [PMID 32296183]; YY1 (IntAct/BioGRID) [PMID 32296183]; ZNF552 (IntAct/BioGRID) [PMID 32296183]; ZNF774 (IntAct/BioGRID) [PMID 32296183]; ZNF835 (IntAct/BioGRID) [PMID 32296183]; ZNF837 (IntAct/BioGRID) [PMID 32296183].